Arts syndrome
Homo sapiens, DISEASES (Jensen lab), knowledge channel; confidence from 1 to 5

An X-linked disease that is characterized by profound congenital sensorineural hearing impairment, early-onset hypotonia, delayed motor development, mild to moderate intellectual disability, ataxia, and increased risk of infection and has material basis in mutations of the PRPS1 gene.

Identifier: DOID:0050647
Synonyms: ARTS; fatal X-linked ataxia with deafness and loss of vision; lethal ataxia-deafness-optic atrophy; lethal ataxia with deafness and optic atrophy; MRXS18; MRXSARTS
Parent terms: is a syndromic X-linked intellectual disability; is a syndrome; is a Ataxia; is a Deaf-Blind Disorders

Genes annotated directly (1):
- PRPS1 (phosphoribosyl pyrophosphate synthetase 1): confidence 5, MedlinePlus
